Relations of Homo sapiens ZNF830 in MSigDB transcription factor motif sets, through Pathway Commons

ZNF830 has its expression controlled by E4F1; FOXF2; GABPA; GABPB2; NFE2.